BIOCARTA_INTRINSIC_PATHWAY
Mus musculus, MSigDB 2026.2.Mm, BioCarta pathways

Intrinsic Prothrombin Activation Pathway. Blood coagulation or clotting takes place in 3 essential phases. The first phase is the activation of a prothrombin activator complex. The second phase is the activation of prothrombin. The third stage is clot formation as a result of fibrinogen cleavage by activated thrombin. The prothrombin activation complex is formed by two pathways each of which results in a different form of the prothrombin activator. The intrinsic mechanism of prothrombin activator formation begins with trauma to the blood or exposure of blood to collagen in a traumatized vessel wall. This usually also results in damage to fragile platelets. The formation of a clot by this mechanism usually takes 1 to 6 minutes. This cascade begins with the activation of factor XII and the release of platelet factor 3 (PF3) from damaged platelets. Activated factor XII cleaves and actives factor XI and prekallikrein (PK). Factor XII is also activated by activated prekallikrein (aPK) in an internal amplification loop. Calcium (Ca++) is required for the initial three steps. The prothrombin activator in the intrinsic pathway is very similar to the activator in the extrinsic pathway. Antithrombin III inhibits the activity of thrombin and also two of the steps in the formation of the activator. Protein C is activated by thrombin and with the Protein S cofactor provides a strong negative feedback in this phase of clot formation. When blood is collected, the intrinsic pathway is activated by contact with the collection devices causing damage to the platelets and activation of factor XII. Antithrombin III is a hundred to a thousand times more effective when bound by heparin. Use of nonwettable surface materials can increase the clot formation time to over an hour. Disease Significance: Most of the clotting factors are formed in the liver. Diseases of the liver or damage to the liver can depress the levels of these factors in the blood resulting in excessive bleeding. Vitamin K deficiency can also result in a similar condition since Vitamin K is essential for the formation of factor VII, IX, X and prothrombin. Vitamin K is synthesized in the intestinal tract by bacteria.

Members (23):
- Col4a2 (collagen, type IV, alpha 2)
- F10 (coagulation factor X)
- Proc (protein C)
- F2 (coagulation factor II)
- Fga (fibrinogen alpha chain)
- Fgg (fibrinogen gamma chain)
- Col4a1 (collagen, type IV, alpha 1)
- F5 (coagulation factor V)
- Col4a4 (collagen, type IV, alpha 4)
- Col4a5 (collagen, type IV, alpha 5)
- Kng1 (kininogen 1)
- F9 (coagulation factor IX)
- F2r (coagulation factor II thrombin receptor)
- Serping1 (serine (or cysteine) peptidase inhibitor, clade G, member 1)
- Klkb1 (kallikrein B, plasma 1)
- Col4a3 (collagen, type IV, alpha 3)
- Pros1 (protein S (alpha))
- Col4a6 (collagen, type IV, alpha 6)
- F8 (coagulation factor VIII)
- F11 (coagulation factor XI)
- F12 (coagulation factor XII (Hageman factor))
- Serpinc1 (serine (or cysteine) peptidase inhibitor, clade C (antithrombin), member 1)
- Fgb (fibrinogen beta chain)
